Organism: Homo sapiens
Source: ChEA3 tissue library, cervix
Content: genes co-expressed with the factor in samples of this tissue

Co-expressed genes (300):
ZNF567 E2F3P2 ZNF20 PRND WDR17 DZANK1 INIP SP140L PAK3 GTF2IRD2 RPS6P20 RAB21 TMEM130 FAM177A1 DOCK8-AS1 TLCD3B ATP6V0D2 PKNOX1 ZNF724 TBC1D27P RP11-390M11.1 SLC24A4 ZNF843 RPLP0P2 SLC7A7
ST18 SENP7 C6orf141 SPACA9 SVOP KCNG4 CCL5 TRAPPC4 GATA3 DEMA1 PRKN CFAP97D1 ITIH5 SLC11A1 ZNF829 FAM221A PCDHA5 ZNF677 ATP1A4 CALCRL PCDHGA8 RSPH3 IPO5P1 RPS20P22 RP11-113I24.1
CARD8 AMD1P4 LIPT1 TBCCD1 RUBCN SNX22 SVIP LIMS1 TLR10 MYL10 RP11-691N7.6 FCN1 CES4A GPR85 UBXN2A ZNF430 SENP2 PDCD6IPP2 GAPDHP72 NPFFR1 RP11-2I17.1 SLC4A8 SYP CHST5 AP006285.1
AP006285.2 RPL3P4 MRPL57 DEPDC4 RPL21 ZNF713 TCF23 LAMTOR3 DIRAS2 ZNF793 ZNF439 ABHD1 LAIR1 CFAP299 UBTFL9 HNRNPA3P6 AGXT SPN GPRIN3 ZNF487 TPRKB PSTPIP1 AS3MT PNLIPRP1 TRIM69
PDGFA CD28 SYT5 GEMIN6 ZNF90 TIPE3 AC111200.2 RP3-499B10.3 SCARF1 ZNF273 FCRL2 TSLIG1 PIGP GUSBP5 ST8SIA4 HMGN2P46 PRSS27 RP11-586D19.1 TNFSF14 ZBTB8B TTPA CACNG2 ZNF880 PTGIS MGC2752
KCNJ2 SDC3 C2 GNLY TMEM106A ZNHIT1 TNFRSF9 ZNF726 KCNJ6 CD22 DLEC1 DGKB GABARAPL2 PABIR3 TMSB15B LRRC57 C2orf81 TMBIM4 PPM1K SLC60A1 CTB-134H23.3 RP5-1000K24.2 TRIP4 PYHIN1 LY6G5C
SULT2A1 CYP20A1 GMFB PRR19 SDS ANKRD44 RAMAC CYP1A2 KCNJ5 IL17A CDH17 RP11-346I3.2 LAMTOR5 BLOC1S2 PFDN4 IKZF3 RABGEF1 ZFR2 IGSF6 SERPINA1 NR1I3 HAMP RP11-58E21.1 PRLHR FOLR2
TTC39B CD47 NSRP1 ZFP30 BNIP3P37 C1D TLE4 ZCCHC10 NLRP3 BCDIN3D CFAP107 HCST UTP11 FBXO27 IL5RA TMEM108 AC073055.2 OLA1P2 COMMD6 CCDC24 THEMIS2 CTSS CEP112 ST6GAL2 RP13-198D9.4
TBXAS1 GPR183 MRPS33 ZNF429 IGHVII-30-43 PTPN2 ARHGDIB STARD10 ZNF669 SEC62 DOCK8 NOS2P3 SELENOK AIF1 TYROBP CCDC27 BCAS1 RPL36A-HNRNPH2 DCUN1D3 SIGLEC15 RP11-706O15.8 LRRC69 ZNF790 ATG10 BORCS7
RIT1 FAM9C PNPLA8 CLEC1A LILRA6 LMBRD1 SYNE4 MS4A2 RPL3P12 RP11-382D8.5 USHBP1 USP9Y CYBB ICOS ZNF528 MITD1 MR1 PLA2G4C ZPR1 ITM2A RPL31P11 ENTPD1 RGS10 SOX11 OSTF1
RHBG SIGLEC14 SPIB PCDHA9 RP5-859M6.1 NRBF2 ANKRD12 AC074019.2 NIPSNAP3A MYOG RP11-229P13.2 DAND5 RP11-631M6.2 ZNF846 RP1-182O16.1 CHST9 RNFT1 DTWD2 ZNF716 SLC51A PDCL3 LCP2 PTPN6 NCALD NPC2
RP11-7F17.1 LYPD5 ZNF566 ITGAX ZNF737 POMP C9orf85 CSTA CATSPERG CXCL14 COMMD10 GTF2IRD2P1 RP13-130D24.1 SCP2 GPM6A SDHD LGALS2 NEUROD2 MTND4P30 LY96 RP11-1072C15.1 PKIB PDE4C RGS18 RP11-231P20.6

Transcription factor: ZNF253 (zinc finger protein 253)
